microRNA set: UUGUUCU
Species: Gallus gallus
Database: miEAA, miRBase Seed family mature

microRNAs (1):
- gga-miR-12210-5p
